Organism: Homo sapiens
Source: Gene Ontology annotations
Aspect: cellular component
Evidence codes: IDA direct assay; IEA electronic annotation; IMP mutant phenotype; IPI physical interaction; NAS non-traceable author statement

Genes annotated directly (9):
- ACKR1: part of, IPI PMID:36725964
- CMKLR1: part of, NAS PMID:36881626
- CMKLR2: part of, IPI PMID:39466725
- CXCL8 (C-X-C motif chemokine ligand 8): part of, IPI PMID:29143165; IPI PMID:32610344; IPI PMID:36725964
- CXCR1: part of, IPI PMID:29143165; IEA
- CXCR2: part of, IPI PMID:32610344; IEA
- DRD1: part of, IMP PMID:33571431
- DRD2: part of, IDA PMID:33571431
- RARRES2: part of, NAS PMID:36881626; IPI PMID:39466725

Further genes annotated to more specific terms (11):
CALCR CALCRL GABBR1 GABBR2 GPR156 GRM1 RAMP1 RAMP2 RAMP3 TAS1R2 TAS1R3

GO term: G protein-coupled receptor complex
A protein complex that contains G protein-coupled receptors.
Identifier: GO:0097648
Synonyms: G-protein coupled receptor complex
Parent terms: is a plasma membrane signaling receptor complex
Child terms with annotated genes: G protein-coupled receptor dimeric complex (9); calcitonin family receptor complex (5)
